Organism: Mus musculus
Source: Gene Ontology annotations
Aspect: biological process
Evidence codes: IEA electronic annotation; ISO sequence orthology; ISS sequence or structural similarity

Genes annotated directly (3):
- Dnajc19 (DnaJ heat shock protein family (Hsp40) member C19): involved in, ISO
- Hnf1b (HNF1 homeobox B): involved in, ISS; ISO
- Pkd1 (polycystin 1, transient receptor potential channel interacting): involved in, IEA

Genes annotated directly: involved in, IEA; ISO (6):
Chd7, Foxf2, Neurog1, Ptpn11, Tifab, Wnt5a

Further genes annotated to more specific terms (43):
- Sycp2 (synaptonemal complex protein 2)
- Rbp4 (retinol binding protein 4, plasma)
- Ctnnb1 (catenin beta 1)
- Cyp19a1 (cytochrome P450, family 19, subfamily a, polypeptide 1)
- Sox2 (SRY (sex determining region Y)-box 2)
- Lgr4 (leucine-rich repeat-containing G protein-coupled receptor 4)
- Srd5a2 (steroid 5 alpha-reductase 2)
- Hoxd13 (homeobox D13)
- Bmp5 (bone morphogenetic protein 5)
- Nkx3-1 (NK3 homeobox 1)
- Nipbl (NIPBL cohesin loading factor)
- Tacr3 (tachykinin receptor 3)
- Wnt9b (WNT family member 9B)
- Esr2 (estrogen receptor 2 (beta))
- Lhx1 (LIM homeobox protein 1)
- Ror2 (receptor tyrosine kinase-like orphan receptor 2)
- Tcf7 (transcription factor 7, T cell specific)
- Lrp2 (low density lipoprotein receptor-related protein 2)
- Shh (sonic hedgehog signaling molecule)
- Esr1 (estrogen receptor 1 (alpha))
- Bak1 (BCL2-antagonist/killer 1)
- Klhl10 (kelch-like 10)
- Bmp6 (bone morphogenetic protein 6)
- Tbx3 (T-box 3)
- Tex15 (testis expressed gene 15 meiosis and synapsis associated)
- Trp63 (transformation related protein 63)
- Lrp6 (low density lipoprotein receptor-related protein 6)
- Ar (androgen receptor)
- Pdgfra (platelet derived growth factor receptor, alpha polypeptide)
- Asb1 (ankyrin repeat and SOCS box-containing 1)
- Hoxa13 (homeobox A13)
- Greb1l (growth regulation by estrogen in breast cancer-like)
- Dhcr24 (24-dehydrocholesterol reductase)
- Fgf10 (fibroblast growth factor 10)
- Fgf8 (fibroblast growth factor 8)
- Stra6 (stimulated by retinoic acid gene 6)
- Tcf7l2 (transcription factor 7 like 2, T cell specific, HMG box)
- Mertk (MER proto-oncogene tyrosine kinase)
- Axl (AXL receptor tyrosine kinase)
- Bax (BCL2-associated X protein)
- Npr2 (natriuretic peptide receptor 2)
- Wt1 (WT1 transcription factor)
- Tyro3 (TYRO3 protein tyrosine kinase 3)

GO term: genitalia development
The process whose specific outcome is the progression of the genitalia over time, from its formation to the mature structure.
Identifier: GO:0048806
Synonyms: genital development
Parent terms: is a animal organ development; is a reproductive structure development; part of sex differentiation
Child terms with annotated genes: male genitalia development (22); female genitalia development (20); genitalia morphogenesis (17)
